Organism: Homo sapiens
Source: Harmonizome dataset GO Biological Process Annotations 2023
Set type: biological process
Association: gene-biological process associations from curated gene annotations
Measurement: association by literature curation

Genes (74):
FOS MAPK9 TNFAIP3 SLC6A2 PXN RIPK1 MPV17L2 MAPK13 EGFR PKD2 CLU ABL1 TPM1 FABP1 CAMKK2 MAP3K5 MAPK8 MPV17 ANKZF1 AGAP3 CRYGD PDGFRA SIRT1 ECT2 EDN1
PTPRK RELA RPS3 ERCC6L2 PPIF ROMO1 ATM SETX PJVK FER IL6 CYP1B1 FXN PEX10 ANXA1 CHUK NCF1 ZNF580 PRDX5 SQSTM1 PEX2 PAX2 PEX5 RIPK3 PDK2
UCP1 NFE2L2 PEX13 MT3 MMP9 OSER1 MPV17L MAPK7 MAPK1 SIRPA JUN MAPT PLEKHA1 TRPA1 PEX12 AQP1 MAPK3 RHOB HDAC6 AKT1 PRDX3 PEX14 PRKCD FYN

Gene list: cellular response to reactive oxygen species
Any process that results in a change in state or activity of a cell (in terms of movement, secretion, enzyme production, gene expression, etc.) as a result of a reactive oxygen species stimulus. Reactive oxygen species include singlet oxygen, superoxide, and oxygen free radicals. (Gene Ontology, GO_0034614)
Link: http://amigo.geneontology.org/amigo/term/GO_0034614
